Therapeutic Target Database, literature-reported target

Drugs by highest clinical status
Investigative: domoic acid (agonist); dysiherbaine (agonist); SYM2081 (agonist); [3H]kainate (agonist)

Function: Receptor for glutamate. L-glutamate acts as an excitatory neurotransmitter at many synapses in the central nervous system. The postsynaptic actions of Glu are mediated by a variety of receptors that are named according to their selective agonists.
Synonyms: KA1; Glutamate receptor ionotropic, kainate 4; Glutamate receptor KA-1; GluK4; GRIK; Excitatory amino acid receptor 1; EAA1
Gene: GRIK4
Target: Glutamate receptor ionotropic kainate 4 (GluK4)
